# deltoid tuberosity development

Organism: Mus musculus
Source: Gene Ontology annotations
Aspect: biological process
Evidence codes: IEA electronic annotation; IMP mutant phenotype; ISO sequence orthology

The process whose specific outcome is the progression of the deltoid tuberosity over time, from its formation to the mature structure. The deltoid tuberosity is the region on the shaft of the humerus to which the deltoid muscle attaches. The deltoid tuberosity develops through endochondral ossification in a two-phase process; an initiating tendon-dependent phase, and a muscle-dependent growth phase.

Genes annotated directly (3):
- Bmp4 (bone morphogenetic protein 4): involved in, IMP PMID:20059955
- Pitx2 (paired-like homeodomain transcription factor 2): involved in, IMP PMID:18312615; IEA; ISO
- Scx (scleraxis scleraxis bHLH transcription factor): involved in, IMP PMID:17567668; IMP PMID:20059955

Identifier: GO:0035993
Parent terms: is a animal gross anatomical part developmental process; part of limb development; part of bone development
